Relations of Homo sapiens LINC01599 in curated interaction databases, through Pathway Commons

LINC01599 interacts with CUL7 (BioGRID) [PMID 31343991].